Proximal tubular cell, Kidney, Renal cell carcinoma
Homo sapiens, CellMarker 2.0

Cell Ontology: CL:1000839
Papers: Single-cell analyses of renal cell cancers reveal insights into tumor microenvironment, cell of origin, and therapy response. Proceedings of the National Academy of Sciences of the United States of America 2021 (PMID 34099557)
Tissue: Kidney
Condition: Renal cell carcinoma

Marker genes (1):
- PDZK1IP1 (PDZK1 interacting protein 1): experiment (PMID 34099557)
